Cell type: Macrophage, Cerebellum
Species: Mus musculus
Database: CellMarker 2.0
Cell Ontology: CL:0000235
Papers: Slide-seq: A Scalable Technology for Measuring Genome-Wide Expression at High Spatial Resolution. Science (New York, N.Y.) 2019 (PMID 30923225)
Tissue: Cerebellum
Condition: normal

Marker genes (1):
- Lyz2 (lysozyme 2): experiment (PMID 30923225)
